Organism: Gallus gallus
Source: Gene Ontology annotations
Aspect: biological process
Evidence codes: IEA electronic annotation

Genes annotated directly (3):
- TET1 (tet methylcytosine dioxygenase 1): involved in, IEA
- TET2 (tet methylcytosine dioxygenase 2): involved in, IEA
- TET3 (tet methylcytosine dioxygenase 3): involved in, IEA

GO term: chromosomal 5-methylcytosine DNA demethylation pathway
A process that chemically modifies 5-methylcytosine (5meC) to make it a substrate for the base excision repair pathway, which then restores the unmodified cytosine.
Identifier: GO:0141166
Parent terms: is a DNA metabolic process
